Organism: Homo sapiens
Source: Harmonizome dataset Reactome Pathways
Set type: pathway
Association: protein-pathway associations from curated pathways
Measurement: association by literature curation

Genes (24):
- ADAM17 (ADAM metallopeptidase domain 17)
- CISH (cytokine inducible SH2 containing protein)
- CSH1 (chorionic somatomammotropin hormone 1)
- GH1 (growth hormone 1)
- GH2 (growth hormone 2)
- GHR (growth hormone receptor)
- IRS1 (insulin receptor substrate 1)
- IRS2 (insulin receptor substrate 2)
- JAK2 (Janus kinase 2)
- LYN (LYN proto-oncogene, Src family tyrosine kinase)
- MAPK1 (mitogen-activated protein kinase 1)
- MAPK3 (mitogen-activated protein kinase 3)
- PRL (prolactin)
- PRLR (prolactin receptor)
- PTPN1 (protein tyrosine phosphatase non-receptor type 1)
- PTPN6 (protein tyrosine phosphatase non-receptor type 6)
- SH2B1 (SH2B adaptor protein 1)
- SOCS1 (suppressor of cytokine signaling 1)
- SOCS2 (suppressor of cytokine signaling 2)
- SOCS3 (suppressor of cytokine signaling 3)
- STAT1 (signal transducer and activator of transcription 1)
- STAT3 (signal transducer and activator of transcription 3)
- STAT5A (signal transducer and activator of transcription 5A)
- STAT5B (signal transducer and activator of transcription 5B)

Set: Growth hormone receptor signaling
Link: http://www.reactome.org/PathwayBrowser/#/R-HSA-982772
